Organism: Homo sapiens
Source: Harmonizome dataset CCLE Cell Line Gene CNV Profiles
Set type: cell line
Association: gene-cell line associations by copy number variation of gene across cell lines
Measurement: copy number variation by microarray

High copy number (1337):
ERBB3, SCN8A, FIGNL2, LOC283332, ANKRD33, FAM186A, BCDIN3D-AS1, BCDIN3D, KCNH3, MCRS1, FAM186B, PRPF40B, TAMALIN, TMPRSS12, TMBIM6, ATG101, ACVR1B, NR4A1, ACVRL1, LINC00592, NCKAP5L, FAIM2, LOC100335030, KRT80, ATF1,
LINC02874, LARP4, DIP2B, MUCL1, GLYCAM1, DCD, LACRT, TESPA1, NEUROD4, OR9K2, NCKAP1L, OR6C75, OR6C65, OR6C3, OR6C74, OR6C76, OR6C2, OR6C6, OR6C1, OR10A7, OR6C70, OR6C68, OR5P2, E2F7, DNAJC14,
TMEM198B, MMP19, ORMDL2, SARNP, GDF11, CD63, RDH5, OR2AP1, TMT1B, OR10P1, CSRP2, ZDHHC17, CNPY2, SLC39A5, MYG1, PFDN5, ESPL1, SLC61A1, PLCD3, RPS26, RAB5B, IKZF4, PMEL, CDK2, SUOX,
DGKA, PYM1, PPP1R1A, PDE1B, CERS5, COX14, GPD1, RACGAP1, AQP6, AQP5, AQP2, MIR1293, LIMA1, SMARCD1, ASIC1, KRT2, KRT8, KRT18, KRT75, KRT73, IGFBP6, KRT82, LOC283335, TNS2, TUBA1C,
TUBA1A, PRPH, KRT7, LETMD1, GALNT6, CELA1, SPATS2, TUBA1B, TROAP, DNAJC22, HIGD1C, TMT1A, C1QL4, SLC11A2, KRT81, KRT86, HNRNPA1, NFE2, LINC02381, CBX5, MIR3198-2, SMUG1, GTSF1, SOAT2, OR6C4,
CALCOCO1, ATP5MC2, HOXC9, HOXC8, HOXC6, MIR196A2, LOC100240735, HOXC13-AS, HOTAIR, LOC100240734, HOXC11, HOXC10, HOXC13, HOXC12, MIR615, FLJ12825, HOXC5, HOXC4, ATF7, LOC100652999, KRT84, NAV3, KRT6B, KRT6C, KRT6A,
KRT5, KRT74, KRT72, KRT71, PA2G4, ZC3H10, RPL41, SMARCC2, ESYT1, MYL6, MYL6B, ITGA7, BLOC1S1, BLOC1S1-RDH5, BBS10, OSBPL8, EDARADD, NPFF, CSAD, ZNF740, COQ10A, CS, IL23A, PAN2, APOF,
STAT2, TIMELESS, MIP, SPRYD4, GLS2, AMHR2, PRR13, PCBP2, AAAS, SP7, ITGB7, RARG, SP1, ANKRD52, SLC4A8, NABP2, RNF41, TARBP2, MAP3K12, POU6F1, MON2, LINC01465, MIRLET7I, KRT3, KRT1,
KRT4, KRT77, KRT76, KRT79, KRT78, EIF4B, LMBR1L, DHH, CSRNP2, RHEBL1, DAZAP2, SMAGP, BIN2, TFCP2, CACNB3, KMT2D, FMNL3, KICS2, MIR148B, GPR84, RXYLT1, KRT83, ATP5F1B, BAZ2A, SNORD59B,
SNORD59A, RBMS2, AVPR1A, H1-7, ZNF641, MIR4701, FKBP11, WNT1, WNT10B, ADCY6, SPMIP11, RND1, DDX23, DRC2, DDN, PRKAG1, ARF3, C12orf56, LALBA, OR8S1, COPZ1, CCNT1, ZNF385A, SNORA2B, SNORA2C,
KANSL2, SNORA2A, MIR1291, PHLDA1, NAP1L1, PPM1H, NACA, PTGES3, HSD17B6, RDH16, SDR9C7, PRIM1, LTBP4, AMIGO2, MIR4698, TMEM106C, PCED1B-AS1, PCED1B, CCDC184, OR10AD1, PFKM, ASB8, ANP32D, LYLDT1, XPOT,
ITGA5, GNS, LINC02389, TBC1D30, MIR548Z, MIR548C, MSRB3, LINC00938, HELB, GXYLT1, YAF2, ZCRB1, SHKBP1, PLEKHA8P1, DBX2, RACGAP1P1, LRCH1, GLIPR1L1, GLIPR1L2, YY1AP1, CAPS2, LRIG3, KCNC2, SPRYD3, ZFC3H1,
THAP2, FAABTP, TBC1D15, MRS2P2, RAB21, TPH2, SLC48A1, SLC16A7, LRRK2, SLC38A4, COL2A1, SENP1, TBK1, IRAK3, SRGAP1, SLC38A1, ARID2, SCAF11, LEMD3, RASSF3, SLC38A2, ATXN7L3B, PPHLN1, PRICKLE1, SPTBN4,
LLPH, ZBTB39, ACKR5, TAC3, MYO1A, PPP1R13L, NELL2, IL26, IL22, TRHDE-AS1, LOC100507377, KRR1, GLIPR1, RAPGEF3, ENDOU, RPAP3, USP15, VDR, DPY19L2, KRT85, TMBIM4, STAT6, PDZRN4, TWF1, IRAK4,
PUS7L, ADAMTS20, ANO6, DYRK2, WIF1, SAXO6, TSPAN8, KIR2DL1, HDAC7, CAND1, STAC3, SHMT2, R3HDM2, COXFA4L2, NAB2, NEMP1, RPSAP52, HMGA2, IFNG, TMEM117, RAP1B, SNORA70G, LOC100507250, LGR5, TAFA2,
S100A8, LRP1, NXPH4, MIR1228, KCNMB4, PTPRB, LYZ, CPSF6, MIR1279, YEATS4, BEST3, NUP107, LRRC10, CCT2, MIR3913-2, MIR3913-1, FRS2, S100A12, CNTN1, CNOT2, RAB3IP, PTPRR, TRHDE, SLC35E3, PVALEF,
KIF21A, SLC2A13, DTX2P1-UPK3BP1-PMS2P11, GRIP1, FKBP5, PTPRC, REDIC1, ABCD2, ATP6V1G3, INHBC, ARHGAP9, ATP23, DDIT3, MARS1, MIR181B1, MIR181A1, INHBE, GLI1, CPM, MDM2, PMS2P9, ATAD5, SUZ12P1, LOC100506844, MBD6,
CRB1, TRIM37, CRLF3, ZBTB41, FAM163A, TOR1AIP2, TOR1AIP1, CEP350, RGSL1, LINC00272, GLUL, TEDDM1, NPHS2, TDRD5, DCTN2, HSPA6, CYP2A13, RPL31P11, CYP2F1, F13B, ASPM, B9D2, EXOSC5, TMEM91, LHX9,
C1orf53, GREM2, ZNF648, DENND1B, RNASEL, LOC284648, RGS16, RGS8, SERTAD4-AS1, SERTAD4, FCGR2A, SYT14, AXL, HNRNPUL1, CCDC97, CYP2G1P, FLJ23867, LHX4-AS1, QSOX1, LHX4, B3GNT8, BCKDHA, ERICH4, DMAC2, TGFB1,
CEACAM7, KIAA1614, STX6, LINC01699, MR1, IER5, MIR3121, LINC00865, ALG10B, NEK7, ANGPTL1, CYP2S1, TOR3A, FAM20B, FCGR3A, TEX35, MIR4424, DHX9, C1orf220, LYPD4, DMRTC2, RPS19, CD79A, ARHGEF1, CACNA1E,
CEACAM3, NPL, SHCBP1L, LPGAT1, KCNH1, CEACAM21, CEACAM5, CEACAM4, RPP30, ANKRD1, TNKS2, PPP1R3C, FGFBP3, NUDT9P1, CTDSP2, MIR26A2, BTAF1, HTR7, INA, RPEL1, PCGF6, NT5C2, RALGPS2, DNTT, FLJ37201,
KIF20B, OPALIN, LINC00502, MIR107, PANK1, MARK2P9, RD3, LINC00467, TRAF5, NEK2, SLC30A1, RCOR3, TM9SF3, CYP26A1, CYP26C1, TLL2, CYP2B6, HHEX, CEP55, BRINP2, CPEB3, KIF5A, MARCHF5, TAF5L, URB2,
ABCB10, NUMBL, COQ8B, LAMC2, MIA-RAB4B, RAB4B-EGLN2, EGLN2, RAB4B, MIA, CYP2C8, CYP2C9, ABL2, CYP2C18, NSL1, TATDN3, FLVCR1-DT, FLVCR1, ANGEL2, VASH2, LAMC1, BLNK, MIR4735, MIR3157, UTP25, HSD11B1,
G0S2, AVIL, TSFM, MIR4260, PCGF5, ENTPD1, ZBTB18, DESI2, SLC16A12, IFIT5, RASAL2-AS1, LOC730102, IFIT1, IFIT1B, MIR488, PIK3AP1, EXOC6, PAPPA2, CC2D2B, RBP4, KIF11, MIR3123, MAP10, PDE6C, NTPCR,
LGI1, DISC2, MYOF, MIR181A1HG, CYP2A6, OR2T27, PIP4K2C, CYP27B1, EEF1AKMT3, METTL1, ACBD6, TSNAX, ITPKC, ACTMAP, EGLN1, LINC01347, ACTA1, NUP133, BATF3, NENF, CYP2B7P, SNORA16B, GARIN4, ROBO2, SNRPA,
SPHAR, INTS7, ADSS2, SIPA1L2, CEACAM6, MIR3122, PLXNA2, CYP2C19, PCAT19, PACC1, MAP1LC3C, FFAR4, TRAF3IP3, C1orf74, IRF6, HECTD2, CAMK1G, HECTD2-AS1, ZNF518A, LAMB3, XPR1, LIPM, SMYD2, RPS6KC1, LIPN,
LIPF, SLIT1-AS1, LCOR, FH, IFIT3, IFIT2, LINC00538, PROX1, SEC16B, ACSM6, IDE, LIPA, FRA10AC1, PDLIM1, NDUFB8, SEC31B, ASTN1, RNF187, HLX, RAB4A, EXOC8, SPRTN, MTARC1, ATF3, LIPK,
DTX3, B4GALNT1, ARHGEF25, SLC26A10P, OS9, LIPJ, TSPAN31, MARCHF9, CDK4, SNORA12, SNRPD2P2, CWF19L1, LINC00582, RNLS, EXO1, CFHR5, DYRK3, MIR664A, MAPKAPK2, SNORA36B, IL10, IL20, IL19, RAB3GAP2, AURKAP1,
DISP1, OR14I1, DTL, MIR215, PPP2R5A, MIR194-1, IARS2, HHAT, H3-3A, MIR29C, MIR29B2, LOC148696, MIR1287, LOXL4, CNNM2, CNNM1, KIAA0040, AS3MT, CD55, CYP17A1, KCNT2, IL24, BORCS7-ASMT, BORCS7, SPMIP3,
CD34, MIR4679-1, MIR4679-2, NOLC1, PPRC1, MIR4677, CATSPERE, LINC02817, FAS-AS1, FAS, H2BC26, H2AC25, MIR4666A, ACTA2, ANKRD22, DUSP10, PIPSL, NOC3L, CR2, C1orf115, MAP3K21, CR1L, WNT8B, HIF1AN, MIR4427,
KCNK1, TTC13, ARV1, CENPF, STAMBPL1, DUSP5P1, HELLS, RHOU, MIR1182, FAM89A, FSAF1, BLOC1S2, GNPAT, LOC149373, OLMALINC, SCD, NKX2-3, PLD5, MIR4678, KCNIP2-AS1, KCNIP2, MIR4742, NMNAT2, CNIH3, OGA,
FGF8, NPM3, PFKFB2, YOD1, C4BPA, C4BPB, AGAP2, AGAP2-AS1, FCMR, FCAMR, PIGR, C1orf116, CHUK, CR1, CPN1, HPS6, ERLIN1, PLCE1-AS1, CH25H, RASSF5, GPR52, RPS10P7, FRAT1, MARK1, RC3H1,
TLR5, BPNT1, CHML, OPN3, ARHGAP19, CCDC185, SDE2, LEFTY2, TAF5, ACBD3, CD46, SUSD4, PGBD5, TMEM63A, MIR346, SLC30A10, EPRS1, RNU5F-1, R3HCC1L, RCSD1, MPZL1, FBXO28, H3-4, MINPP1, TRIM17,
MTARC2, GOT1, MRPS14, TRIM11, ALDH18A1, MIXL1, TCTN3, CACYBP, WDR64, TNN, MIR4685, HPS1, PYROXD2, PITX3, ELOVL3, HSPA7, LDB1, STYXL2, GPA33, MAEL, BTRC, SORBS1, TP53BP2, KMO, WNT9A,
MIR5008, RSPO4, GJC2, PRSS38, IBA57, GUK1, C1orf35, MIR3620, MRPL55, WNT3A, ARF1, GALNT2, HNRNPU, COX20, SLC35G1, JMJD4, ZNF847P, LOC100130093, SNAP47, CAPN9, RGR, POGK, TADA1, FMO9P, OPN4,
GHITM, GPR15LG, KIF26B, LRIT2, LRIT1, RASAL2, ZNF678, GLUD1, TBC1D12, SNCG, ADIRF, MMRN2, PCNX2, TRIM67, LOC339529, ENTPD7, CUTC, MIR3158-1, MIR3158-2, SERPINC1, COX15, CAPN8, SLC25A28, DRC8, POLL,
FBXW4, DPCD, WDR26, CNIH4, MPC2, PKD2L1, SCARNA3, DAP3, MSTO2P, CFL1P1, KLLN, MIR320B2, MARVELD1, ATAD1, ANKRD2, C10orf62, CSRP1, MIR205HG, MIR205, CALHM3, FRAT2, SH3PXD2A-AS1, CALHM2, ILDR2, SRP9,
PLCE1, PSEN2, CFHR2, LEFTY1, PYCR2, SLC19A2, CCDC181, BLZF1, DEGS1, AGT, ZNF692, HHIPL2, TAF1A, ZNF672, MIR3124, SH3BP5L, MMS19, PGBD2, GOLGA7B, COP1, GRID1-AS1, CRTAC1, LIN9, COG2, FCGR3B,
FCGR2C, OR2T5, LYPLAL1, METTL18, SCYL3, CCNJ, CYP2A7, STUM, EIF2D, LBR, CREG1, POU2F1, PLEKHG1, CD247, ZNF669, LINC02897, ZNF670, PAPSS2, PARP1, SLC35F3, C1orf198, MIR1307, LINC00858, KCTD3, UBE2T,
WAPL, CDHR1, AGAP11, BMPR1A, FAM25A, LDB3, SNORD47, SNORD44, SNORD81, SNORD80, ZBTB37, GAS5, SNORD77, SNORD74, SNORD75, SNORD78, SNORD79, SNORD76, GAS5-AS1, POTEG, ZNF281, CCNQP1, ATP5MK, ELF3, CPNE8,
MIR1231, ARMH3, LINC00862, GPR161, TIPRL, SFT2D2, DCAF6, MIR5191, FAM245A, NR5A2, TNFSF4, TNFSF18, LOC100506023, CCSAP, CAPN2, ENTPD1-AS1, SDCCAG8, MIR4671, DNMBP-AS1, DNMBP, NVL, SFRP5, ZFYVE27, DDX59, KIF14,
RGS2, MORN4, PI4K2A, RGS13, HOGA1, PHLDA3, UBTD1, SPATA45, RGS1, NEURL1, COQ8A, LMTK1, NFKB2, PSD, FBXL15, METTL13, IKBKE, CUEDC2, C10orf95-AS1, C10orf95, MIR146B, BROX, FAM177B, MIA3, AIDA,
CDC42BPA, PTPN14, LYPD8, TIMM17A, RRP12, LYPLAL1-AS1, CTSE, TRIM8, GPR37L1, MIR1537, TGFB2-AS1, LMOD1, FIRRM, F5, SELP, SELL, NTMT2, MIR3119-1, MIR3119-2, ACTR1A, OR2L5, OR2L1P, OR2B11, NLRP3, ZNF496,
VN1R5, GPATCH2, MIR4482, GSTO1, VAMP4, MYOC, OR2AK2, GSTO2, MIR214, DNM3OS, MIR3120, MIR199A2, SUCO, OR2C3, GCSAML-AS1, OR2G3, OR2W5, GCSAML, OR2G2, RPRD2, TNNT2, TARS2, LAD1, KDM5B, CYB5R1,
PCAT6, TNNI1, ADIPOR1, ARL4D, RGS7, AVPR1B, ATP1B1, GBF1, LOC100505918, XCL2, MIR557, XCL1, RUMY1, GGPS1, RNPEP, ITPRIP, NAV1, TBX19, ANKRD36BP1, SLK, ADCY10, ITPKB, CENPL, PRDX6, ABCC2,
B3GALNT2, SLC9C2, TBCE, LOC255654, FASLG, IGFN1, TMEM9, AVPI1, TGFB2, LBX1-AS1, LBX1, LINC01341, SELENBP1, MIR3916, LINC00210, EXOSC1, PGAM1, ZDHHC16, SHISA4, IPO9, PSMB4, MIR1278, TRIM58, OR1C1, OR11L1,
OR2W3, OR14A16, ERO1B, GLRX2, NID1, GPR137B, PTPRVP, ZNF695, ARL3, CALHM1, RRP15, PTPN7, ARL8A, WBP1L, SELE, OR6F1, OR13G1, OR2L2, OR2L3, SLC68A1, MIR4682, MIR609, PIGC, C1orf105, ADORA1,
OR2M5, MYOG, OR2M2, OR2M4, OR2M3, OR2T33, OR2M7, OR14C36, OR2T12, OR2M1P, OR2T4, PPFIA4, SLC45A3, NANOS1, BTG2, BTG2-DT, CHIT1, CHI3L1, MIR3658, LOC148709, MGAT4EP, RABIF, KIR3DL1, PRLHR, PPP1R12B,
GNG4, DARS2, PRDX3, SFXN4, SNORA19, BLVRB, SRGAP2, PTGS2, PLA2G4A, LEMD1-AS1, SLC60A1, MIR135B, CDK18, LEMD1, LOC284578, LOC730159, MIR4681, MIR936, COL17A1, SFR1, CCDC57, KLHL20, PDCD11, TFB2M, SCCPDH,
EIF3A, LINC01142, GORAB, ASCL5, CACNA1S, OR2G6, SH3PXD2A, FMO6P, MIR1295A, MIR1295B, FMO3, KAZALD1, TWNK, MRPL43, SFXN3, MIR608, PDZD7, LZTS2, SEMA4G, TLX1NB, TLX1, ZNF670-ZNF695, STN1, OBSCN, ZNF124,
CFAP58, SUFU, RO60, UCHL5, ARHGAP19-SLIT1, POGZ, SLIT1, OR2T8, OR2L8, OR2T3, SFXN2, LYST, ELK4, LOC284581, SLC26A9, RGS18, PRRX1, CCSER2, RGS21, KIFAP3, LRRN2, BRINP3, FAM204A, COA6, SOX13,
PM20D1, SORCS3, PRRC2C, RAB29, LGR6, SLC41A1, TMEM183A, NUCKS1, TOP1P1, OR2T6, SLF2, ZBED6, MIR920, FMOD, OR2T1, PKP1, PAX2, OPTC, KLHL12, PRELP, TMCO1, DENND10, MCMBP, CACUL1, SEC23IP,
CASC2, LAX1, SERTAD3, GPAM, ETNK2, REN, EDEM3, RAB11FIP2, ANKRD45, ENAH, LINC00626, CNST, MYBPH, KIF21B, TIAL1, FFAR3, DPT, CFAP43, TNR, FMO2, TMEM81, SNORA77, LINC00260, MROH9, RGS10,
ODR4, OCLM, PDC, HSD17B7, AHCTF1, CCDC190, FAM78B, MIR921, NUAK2, FMO1, DSTYK, FMO4

Low copy number (300):
PIP4K2A, FRMD5, KCND2, ICA1, PLXDC2, BMPER, KIAA1217, DCBLD2, LOC100507501, TFAP4, PAM16, GLIS2, CORO7-PAM16, ZNRF2P2, DPY19L2P3, TRMT10B, EXOSC3, TMCC3, HECTD1, MANSC1, LOH12CR2, MIR4417, ITGB1, FAM95C, DPYSL3,
PRDM16, MTPAP, LINC00837, PTCHD3P1, LYZL1, WAC-AS1, ZEB1-AS1, LYZL2, MAP3K8, ARHGAP12, TOMM5, ZBTB5, MASTL, ACBD5, LRRC37A6P, RAB18, NTN1, YME1L1, MIR4689, TSHB, TSPAN2, SYCP1, NOL9, PLEKHG5, TNFRSF25,
HES2, ESPN, MIR4252, RPP38-DT, RPP38, ACBD7, OLAH, PPIAP30, SUV39H2, CDNF, DCLRE1C, MEIG1, MIR1265, LRP6, C10orf67, PTF1A, OTUD1, FAM238B, FAM238A, PDSS1, GJD4, FZD8, MIR4683, CUL2, MTRNR2L7,
LINC00838, CREM, ZNF33BP1, MINDY3, IGFBPL1, ALDH1B1, FAM201A, JCAD, BAMBI, WAC, KIF5B, FAM171A1, MIR604, MIR938, MIR613, CREBL2, CDKN1B, GPR19, FBXO10, GPR153, HES3, RPL22, RNF207, ICMT, SERTAD2,
HES5, PLCH2, IGLL5, TTC34, MMEL1, NMT2, HSPA14, RALYL, CCDC7, DUSP16, GPR158-AS1, NPFFR2, THNSL1, APBB1IP, ZNF248, EPC1, C1QL3, ANKRD18A, ODAD2, SLC25A51, SLX4, ADCY9, LOC284661, NRP1, DCAF10,
APOLD1, POLR1E, MSRB2, PTCHD3, ANKRD26, CHD5, KCNAB2, COMMD3, SPAG6, LOC100499489, EBLN1, LOC100130992, BMI1, COMMD3-BMI1, CALML6, TMEM52, ARL5B, HACD1, GNB1, ST8SIA6-AS1, ST8SIA6, SKI, GABRD, FAAP20, MIR4251,
PRDM16-DT, ACTRT2, PRXL2B, ACOT7, TRDMT1, MIR551A, DAAM1, MIR603, CCNY, GAD2, ENKUR, MYO3A, WRAP73, TPRG1L, ZEB1, SRL, DFFB, LRRC47, C1orf174, LINC01346, LINC01134, GFOD3P, SMIM1, MKX, DPF3,
NEBL-AS1, MIR1915HG, MIR1915, NEBL, DNAJC1, SKIDA1, MIR4675, NSUN6, SLC39A12-AS1, PEX10, RER1, PANK4, LOC115110, VIM, FAM153A, PRTFDC1, CCDC27, FRMPD1, LOC100129534, TNFRSF14, ANKRD30A, ARHGEF16, HCG9, BCL2L14, ABI1,
ARHGAP21, MLLT10, MEGF6, DNASE1, ZNF365, CEP104, ESPNP, NPHP4, C7, ITGA8, MORN1, FAM74A3, SPATA31A3, ZNF658, PSG1, MTUS2, MIR5009, ETV1, TRAP1, BORCS5, PSG7, PSG6, PSG10P, TP73, CFAP74,
ARMC3, LOC100289650, CREBBP, SLC39A12, OR51A7, TRIM49, CNTNAP3, SPMIP2, PTER, FAM107B, SHB, FAM74A1, GPR158, LRMDA, GALNT15, HLA-A, STAM, GOLGA6L4, CACNB2, OXR1, DLC1, RTP5, PDCD1, POU5F1B, SKAP1,
CASC8, MPP7, SVIL, RSU1, PCAT1, CUBN, LOC642929, PRKCZ, AQP7P3, PARD3, MDGA2, ETV6, KCTD8, LCE1E, LCE1D, NAIP, RPS6KA3, EIF1AX, SCARNA9L, MAP7D2, MIR23C, PDHA1, ATG7, UBE2Q2P16, CBLL2,
MBTPS2, SMPX, YY2, PHEX-AS1, KLHL34, CNKSR2, LOC729609, UNC13C, PHKA2-AS1, PHKA2, SUPT20HL2, SUPT20HL1, EIF2S3, ZFX, ZFX-AS1, GUSBP9, TRG-AS1, PHEX, SMS, BCLAF3, ARX, SCARNA23, CXorf58, KLHL15, FAM238C

Gene list: JM1
disease: leukemia; lymphoma (Cell Line Ontology, CLO_0007030)
